Organism: Danio rerio
Source: Gene Ontology annotations
Aspect: molecular function
Evidence codes: IEA electronic annotation

Genes annotated directly (3):
- prodh2: enables, IEA
- prodha: enables, IEA
- prodhb: enables, IEA

GO term: proline dehydrogenase activity
Catalysis of the reaction: L-proline + a quinone = (S)-1-pyrroline-5-carboxylate + a quinol + H+.
Identifier: GO:0004657
Synonyms: proline oxidase activity
Parent terms: is a oxidoreductase activity, acting on the CH-NH group of donors, quinone or similar compound as acceptor
